dimethylallyl diphosphate biosynthetic process
Dictyostelium discoideum, Gene Ontology annotations

The chemical reactions and pathways resulting in the formation of dimethylallyl diphosphate.

Identifier: GO:0050992
Synonyms: dimethylallyl diphosphate anabolism; dimethylallyl diphosphate biosynthesis; dimethylallyl diphosphate formation; dimethylallyl diphosphate synthesis; dimethylallyl pyrophosphate biosynthesis; dimethylallyl pyrophosphate biosynthetic process
Parent terms: is a phospholipid biosynthetic process; is a dimethylallyl diphosphate metabolic process
Aspect: biological process
Evidence codes: IEA electronic annotation

Genes annotated directly (1):
- ipi (IDP isomerase): involved in, IEA
